Phenotype: Thoracic scoliosis
Species: Homo sapiens
Database: Human Phenotype Ontology gene annotations
Identifier: HP:0002943
Parent terms: is a Scoliosis; is a Abnormal thoracic spine morphology
Child terms with annotated genes: Thoracic kyphoscoliosis (12)

Genes with this phenotype in their diseases (44):
- SOX9 (SRY-box transcription factor 9): campomelic dysplasia (OMIM:114290, 1/5)
- RAB3GAP2 (RAB3 GTPase activating non-catalytic protein subunit 2): Martsolf syndrome 1 (OMIM:212720, 2/2)
- SGCA (sarcoglycan alpha): Alpha-sarcoglycan-related limb-girdle muscular dystrophy R3 (ORPHA:62, occasional)
- GNS (glucosamine (N-acetyl)-6-sulfatase): mucopolysaccharidosis type 3D (OMIM:252940, 1/3)
- TBX5 (T-box transcription factor 5): Holt-Oram syndrome (OMIM:142900)
- CUL7 (cullin 7): 3M syndrome 1 (OMIM:273750, 1/2)
- SERPINH1 (serpin family H member 1): osteogenesis imperfecta type 10 (OMIM:613848, 1/1)
- MARK2 (microtubule affinity regulating kinase 2): autosomal dominant intellectual developmental disorder 76 (OMIM:621285, 2/27)
- MSL2 (MSL complex subunit 2): Karayol-Borroto-Haghshenas neurodevelopmental syndrome (OMIM:620985, 1/1)
- MYPN (myopalladin): Cap myopathy (ORPHA:171881, occasional)
- NFIX (nuclear factor I X): Marshall-Smith syndrome (OMIM:602535, 1/2)
- PLK4 (polo like kinase 4): microcephaly and chorioretinopathy 2 (OMIM:616171, 1/7)
- PLOD1 (procollagen-lysine,2-oxoglutarate 5-dioxygenase 1): Kyphoscoliotic Ehlers-Danlos syndrome due to lysyl hydroxylase 1 deficiency (ORPHA:1900, frequent)
- KMT2D (lysine methyltransferase 2D): choanal atresia-athelia-hypothyroidism-delayed puberty-short stature syndrome (OMIM:620186, 1/9); Kabuki syndrome 1 (OMIM:147920, 1/1)
- RBBP8 (RB binding protein 8, endonuclease): Jawad syndrome (OMIM:251255)
- TPM2 (tropomyosin 2): Cap myopathy (ORPHA:171881, occasional)
- PRKG2 (protein kinase cGMP-dependent 2): acromesomelic dysplasia 4 (OMIM:619636, 1/2)
- PIK3R2 (phosphoinositide-3-kinase regulatory subunit 2): megalencephaly-polymicrogyria-polydactyly-hydrocephalus syndrome 1 (OMIM:603387)
- PEX5 (peroxisomal biogenesis factor 5): rhizomelic chondrodysplasia punctata type 5 (OMIM:616716, 1/4)
- PUF60 (poly(U) binding splicing factor 60): Intellectual disability-cardiac anomalies-short stature-joint laxity syndrome (ORPHA:508498, occasional); 8q24.3 microdeletion syndrome (ORPHA:508488, occasional)
- NEK9 (NIMA related kinase 9): NEK9-related lethal skeletal dysplasia (OMIM:617022, 1/2)
- AEBP1 (AE binding protein 1): Ehlers-Danlos syndrome, classic-like, 2 (OMIM:618000, 2/5); Classical-like Ehlers-Danlos syndrome type 2 (ORPHA:536532, occasional)
- MTRFR (mitochondrial translation release factor in rescue): Combined oxidative phosphorylation defect type 7 (ORPHA:254930, occasional)
- EXTL3 (exostosin like glycosyltransferase 3): immunoskeletal dysplasia with neurodevelopmental abnormalities (OMIM:617425, 1/3)
- MOGS (mannosyl-oligosaccharide glucosidase): MOGS-CDG (ORPHA:79330, occasional); MOGS-congenital disorder of glycosylation (OMIM:606056, 1/1)
- ALMS1 (ALMS1 centrosome and basal body associated protein): Alström syndrome (ORPHA:64, frequent)
- SCN4A (sodium voltage-gated channel alpha subunit 4): congenital myopathy 22A, classic (OMIM:620351, 1/5); congenital myopathy 22B (OMIM:620369, 1/10)
- HINT1 (histidine triad nucleotide binding protein 1): Autosomal recessive axonal neuropathy with neuromyotonia (ORPHA:324442, very rare)
- VPS13B (vacuolar protein sorting 13 homolog B): Cohen syndrome (OMIM:216550)
- ACTA1 (actin alpha 1, skeletal muscle): congenital myopathy 2c, severe infantile, autosomal dominant (OMIM:620278, 1/3)
- ERLIN1 (ER lipid raft associated 1): Autosomal recessive spastic paraplegia type 62 (ORPHA:401785, occasional); hereditary spastic paraplegia 62 (OMIM:615681, 1/7)
- KDM6A (lysine demethylase 6A): Kabuki syndrome 1 (OMIM:147920, 1/1)
- DMRT2 (doublesex and mab-3 related transcription factor 2): spondylocostal dysostosis 7 (OMIM:621523, 1/1)
- MYH7 (myosin heavy chain 7): myopathy, myosin storage, autosomal recessive (OMIM:255160, 3/3)
- RAB5IF (RAB5 interacting factor): craniofacial dysmorphism, skeletal anomalies, and impaired intellectual development syndrome 2 (OMIM:616994, 1/1)
- ZFX (zinc finger protein X-linked): intellectual developmental disorder, X-linked, syndromic 37 (OMIM:301118, 1/18)
- DMD (dystrophin): Symptomatic form of muscular dystrophy of Duchenne and Becker in female carriers (ORPHA:206546, occasional)
- BAG3 (BAG cochaperone 3): myofibrillar myopathy 6 (OMIM:612954, 1/3)
- WDR81 (WD repeat domain 81): cerebellar ataxia, impaired intellectual development, and dysequilibrium syndrome 2 (OMIM:610185)
- TUBB3 (tubulin beta 3 class III): Cortical dysgenesis with pontocerebellar hypoplasia due to TUBB3 mutation (ORPHA:300570, occasional)
- TPM3 (tropomyosin 3): Cap myopathy (ORPHA:171881, occasional)
- COG1 (component of oligomeric golgi complex 1): COG1-congenital disorder of glycosylation (OMIM:611209, 1/2)
- GDF3 (growth differentiation factor 3): Klippel-Feil syndrome 3, autosomal dominant (OMIM:613702)
- NOTCH3 (notch receptor 3): autosomal recessive cerebral arteriopathy with subcortical infarcts and leukoencephalopathy 1 (OMIM:621295, 1/1)

Further genes annotated to more specific terms (11):
LMNA, ITCH, NKX3-2, ADGRG6, PCGF2, SOX5, PYCR2, ZMPSTE24, IARS2, DES, SPRTN
